# retinoic acid metabolic pathway

Organism: Homo sapiens
Source: Rat Genome Database Pathway Ontology annotations
Evidence codes: ISO sequence orthology; TAS traceable author statement

The reactions involved in deriving retinoic acid (RA) from retinal and its further processing to more polar derivatives. Retinoic acid engages several retinoic acid receptors; its actions are important for neurological and immune system functions and for energy balance. Deregulation of proper RA activity has been associated with obesity and cancer.

Genes annotated directly (18):
- RBP4 (retinol binding protein 4): TAS PMID:21621639; TAS PMID:21782034
- CYP26A1 (cytochrome P450 family 26 subfamily A member 1): TAS PMID:21621639
- STRA6 (signaling receptor and transporter of retinol STRA6): TAS PMID:21621639; TAS PMID:21782034
- RDH16 (retinol dehydrogenase 16): TAS PMID:21621639
- ALDH1A2 (aldehyde dehydrogenase 1 family member A2): TAS PMID:21621639; ISO PMID:21138835
- CRABP1 (cellular retinoic acid binding protein 1): TAS PMID:21621639
- RBP1 (retinol binding protein 1): TAS PMID:21621639
- ALDH1A3 (aldehyde dehydrogenase 1 family member A3): TAS PMID:21621639; ISO PMID:21138835
- DHRS9 (dehydrogenase/reductase 9): TAS PMID:21621639; ISO PMID:21138835
- RDH10 (retinol dehydrogenase 10): TAS PMID:21621639; ISO PMID:21138835
- CYP26C1 (cytochrome P450 family 26 subfamily C member 1): TAS PMID:21621639
- CYP26B1 (cytochrome P450 family 26 subfamily B member 1): TAS PMID:21621639; ISO PMID:21138835
- FABP5 (fatty acid binding protein 5): TAS PMID:21621639
- ALDH1A1 (aldehyde dehydrogenase 1 family member A1): TAS PMID:21621639; ISO PMID:21138835
- TTR (transthyretin): TAS PMID:21782034
- CRABP2 (cellular retinoic acid binding protein 2): TAS PMID:21621639
- CES1 (carboxylesterase 1): TAS PMID:21621639
- LRAT (lecithin retinol acyltransferase): TAS PMID:21621639

Identifier: PW:0001004
Synonyms: RA metabolic pathway
Parent terms: is a retinoid metabolic pathway
